# Monocyte, Hypothalamus

Organism: Mus musculus
Source: CellMarker 2.0
Tissue: Hypothalamus
Condition: normal

Marker genes (3):
- Apoc2 (apolipoprotein C2): experiment (PMID 35387656)
- Sirpb1c (signal-regulatory protein beta 1C): experiment (PMID 35387656)
- Ly6i (lymphocyte antigen 6 family member I): experiment (PMID 35387656)

Cell Ontology: CL:0000576
Papers: Single-cell transcriptomics of the ventral posterolateral nucleus-enriched thalamic regions from HSV-9-infected mice reveal a novel microglia/microglia-like transcriptional response. Journal of neuroinflammation 2022 (PMID 35387656)
